# developmental and epileptic encephalopathy 12

Organism: Drosophila melanogaster
Source: Alliance of Genome Resources disease annotations
Evidence codes: IEA electronic annotation

A developmental and epileptic encephalopathy characterized by onset of refractory seizures in the first year of life with normal to mild developmental delay before onset of seizures but developmental regression and stagnation after seizure onset that has material basis in homozygous or compound heterozygous mutation in the PLCB1 gene on chromosome 20p12.3.

Associated genes (1):
- Plc21C (Phospholipase C at 21C): implicated via orthology, IEA based on PLCB1 (Hsa)

Identifier: DOID:0080459
Synonyms: DEE12; early infantile epileptic encephalopathy 12; EIEE12; PLCB1-related disorder
Parent terms: is a early infantile epileptic encephalopathy; is a autosomal recessive disease; is a developmental and epileptic encephalopathy
